microRNA set: Gm13814
Species: Mus musculus
Database: miEAA, NPInter mature

microRNAs (2):
mmu-miR-497a-5p, mmu-miR-665-3p
